Organism: Homo sapiens
Source: Enrichr library DepMap WG CRISPR Screens Broad CellLines 2019
Set type: genes whose CRISPR knockout reduces the fitness of a cancer cell line
Resource: https://depmap.org/

Genes (310):
DNMT1, TSSK4, FBXO42, H2BC21, RHEB, LRP1B, MAEA, GLRX3, MEMO1, H2BC3, DET1, ATG13, RNF25, RAD54L, DIDO1, ABT1, NDUFB7, ABCB10, NPM3, UPF3A, ALG8, MED24, TLCD1, XPOT, PYURF,
C3orf38, CMIP, YME1L1, ADAT3, TMEM242, ABHD17A, DDX39B, CCDC144A, EFR3A, ZGRF1, ATP5F1A, CLPS, KDSR, SPTSSA, H2BC15, WDCP, METTL23, CLK2, CTAGE9, OR8A1, MRPL46, GGNBP2, TM7SF2, GEMIN2, UBE2Z,
PPP1R14B, SP2, HSPA8, UBIAD1, NBPF6, UBE4B, RBM5, RAB5C, TTC14, PTAR1, SYT15, RPUSD4, VPS4A, GTF3C3, TRIP13, PROCA1, BLTP2, PCNX3, EGLN2, LINC02875, SLMAP, SEMA3F, MTRNR2L1, GPR61, FAM229A,
FDX2, NSUN4, TRIM9, ZSWIM7, INTS12, TIPRL, EXT2, NDUFS3, ELOVL1, COP1, ARID2, ARPC2, CCS, XYLT2, PRODH, HCRTR1, CDC25B, LCE1E, DOCK6, TIGD1, MEAF6, DDN, RBM4, PPME1, BRPF1,
RDM1, RAD51B, KRT17, LPAR2, AIMP1, TMEM240, TRMT10C, GOLGA6L6, DNAJB6, KCNK4, NAGLU, RMND5A, CDC50A, RAC3, PRAMEF17, SCRN2, COX6A1, DHX29, CEP97, MTG1, VTI1B, STK11, MINDY2, STIP1, RGPD2,
ALKBH8, MIB1, MRPL44, RNASEH2A, AIP, C17orf58, CTBP2, GGT1, PRAMEF5, BOD1L1, OCLN, WDR83, TRMT61A, ATG3, HNRNPA2B1, OVCA2, SLC1A5, AHR, ATG4B, ARID3A, XRCC1, BRD8, MXRA7, MTRF1L, SYVN1,
INPP5K, TRAF6, DPF2, RPUSD3, GPI, TMEM127, RRAGC, ITGAV, ENY2, FAAP100, PRP4K, DDX19B, ACACA, OST4, E2F3, NCOA5, OXA1L, MRPL1, H3C2, OR4N2, MAD2L1BP, CCDC78, ITGB5, YTHDF2, GOLGA8R,
ZNF335, CCDC137, CAMLG, BOLA2, ZDHHC7, FANCF, ATXN10, SNRPB2, TRIM49C, H2AC18, TRIT1, EAF1, DLG5, TBKBP1, DCPS, LIMS1, AAAS, ATG9A, ADNP, ATP5PF, DPH1, ANKRD52, LARP4, H2BC18, LYZL4,
PTCD1, MCRS1, VPS16, EIF3J, CTU1, PNISR, CEP68, UBE2J2, GABPB1, SLBP, RAB18, CYFIP1, MATR3, FOSL1, GPR137, PTTG1, PFDN4, RB1CC1, ATP5MG, BRAT1, GPATCH1, ELOF1, REXO2, PSMC3IP, AKR7A3,
CRAMP1, MARCHF6, WRAP53, H2AC14, INO80B, VPS72, H2BC10, SUCO, MSRB1, CYB5R4, CHTOP, RHOA, DPPA5, ATXN7L3, ELP4, C19orf25, C6orf15, MRPL22, VPS45, ATP5PO, HSP90AB1, LST1, ZNRD2, PALB2, ATP5PB,
FAM219A, ACTR5, LSM10, CASC3, HNRNPA0, TRAF2, BMPR1A, PEF1, TBC1D28, P3H4, TWF1, ESPN, KDELR2, FUBP1, PIK3CA, DNAJA1, ELMO2, CENPP, ZDHHC22, WDR48, MEN1, OPA1, CTDNEP1, ZNF638, CWC25,
SLC35G6, RSAD1, SLC35B2, TFPT, FKBP1A, ARHGEF7, ABCG1, MRPL23, RBX1, SRRD, ACTR3, MED31, JTB, SNAP29, MDC1, MSL1, CKS1B, FGFR1, MRPL24, APC, GOLGA6L10, UCHL5, TAPT1, LIN54, EMC6,
RBSN, SLC4A5, AOC3, STRA13, CEBPB, DERL2, SFR1, ZC3H10, RELA, USE1

Gene list: TCCSUP
